GTF2I (general transcription factor IIi)
Homo sapiens, ChEA3 tissue library, breast

Content: genes co-expressed with the factor in samples of this tissue

Co-expressed genes (300):
KDM3B, GTF2IP4, TOP2B, HECTD1, ANKIB1, KDM5B, UBR3, DIDO1, CPNE3, AP1G1, RBAK, MED13, ZNF217, ATG2B, LMTK2, CAND1, SLC38A1, NSD1, TRRAP, ZMYND11, ZNF12, SCAF8, CHD8, DMXL2, ATP9A,
ZDHHC20, DICER1, LMBR1, CHD6, DMXL1, HELZ, ZMYM2, TRAPPC10, ZFP62, ARFGEF2, ADNP, ANKRD18EP, PTBP3, RP3-382I10.7, FAM199X, HACD3, DDX6, MAP4K3, GAPVD1, SP1, LRBA, SLC9A2, ADGRG6, GTF3C1, PIK3R4,
DPY19L4, NCOA3, APPBP2, SP3, RABGAP1, CMTR2, TRPM7, WASL, SPIN1, RBM12B, IREB2, NRCAM, TBC1D5, SPOPL, ZDHHC23, UBE4A, SETDB1, SGPL1, MYO5C, DNAJC13, VIRMA, ZNF572, ATMIN, NBN, GRHL2,
ARHGAP35, PRR14L, CAMSAP1, DIP2B, ZNF398, BIRC6, INTS2, CDH1, TRIM37, ARID2, CLTC, DDX42, BCAS3, SACK1B, MTMR4, CERS2, PPP6R3, UBFD1, EIF4B, RPS6KB1, HIPK1, ZC3H11A, CHD4, AP4E1, USP32,
ATR, KDM4A, WDFY3, DHX40, ATAD2B, TLK2, SMARCD2, JADE3, PURB, HEATR6, CBX5, ADAMTS19, ARFGEF1, GSK3B, MON2, SYTL2, PEX1, ZNF664, IGSF3, NAPEPLD, ZNF510, CMTM4, TMCC1, ZBTB33, HEATR5B,
EXOC4, EPB41L5, LNX2, TSPYL1, SMG8, PRKAR1A, TRIP12, LRRC37A16P, AKAP11, STARD7, PTPRK, ZNF75D, USP34, ARHGAP12, SNX13, XPO1, ZBTB41, CCDC47, SPTSSB, TASOR2, ZKSCAN1, ASB7, BCLAF1, SIX4, UBR5,
STAG1, CNOT1, COG3, BAZ1B, ADAR, RALGAPA1, FAM185A, BPTF, ZBTB6, DDI2, CCNT1, ANKRD61, CPSF6, PPM1D, RANBP2, EXD2, TMED8, ATXN1L, PIP5K1A, PCDHA11, NCOA2, PIK3R3, BRIP1, BAG5, MCM9,
SEMA3C, SIN3A, NIPAL2, TANC2, DOP1A, DCAF7, SLC44A1, PMS2, FEM1B, LARP4B, STRBP, MIB1, PDS5A, TCAF1, PDIK1L, CARMIL1, ATP6V1A, ZCCHC14, AFF4, ICE1, NRIP1, SERINC5, MRTFB, ALMS1, HUWE1,
ERCC6L2, LRRC1, XPO4, NMD3, ARPP19, CSDE1, CEP192, VAPB, ZFP90, PPP1R15B, SLC35A1, CDC50B, MATR3, CCDC6, B3GALNT1, PSMD6, ZBTB1, RCC2, MAP7, USP7, LPCAT1, MBTPS1, GTF3C4, CUX1, PAPOLA,
MIER3, TJP1, BMPR2, ZNF138, AREL1, KLHL36, ATXN7L3B, RRN3, ANGEL1, ZNF627, PUM2, HMGN1, NF1, ZFYVE16, DCTN5, GAN, VPS13B, LMBRD2, SMG1, ZFP1, FAM91A1, ATP8B1, RNF139, RC3H2, PUS7,
NR2C2, TSPYL5, SYNJ2BP, SOCS4, CIPC, SNX4, LATS1, BRWD1, PANK3, CDK13, RAB15, ISOC1, TOPBP1, ASXL2, ESRP1, PKP4, TET3, NCBP1, PTPN3, CEP350, SF3B1, MREG, OTUD6B, CACNG4, RAB3D,
KRT18, LRPPRC, FUBP1, SIKE1, IBTK, DCDC2, MAP3K2, BEND3P1, FUT9, SMIM14, TFAP2C, STX6, SLC39A9, SF3B3, GFRA1, SQLE, EIF3C, BTBD7, FAF2, SPICE1, SNX14, USP9X, KMT5B, KLHDC10, NRAS
